calcium-dependent protein serine/threonine phosphatase activity
Gallus gallus, Gene Ontology annotations

Catalysis of the reactions: protein serine phosphate + H2O = protein serine + phosphate; and protein threonine phosphate + H2O = protein threonine + phosphate. These reactions require the presence of calcium ions.

Identifier: GO:0004723
Synonyms: calcium-dependent protein serine/threonine phosphatase, intrinsic catalyst activity
Parent terms: is a protein serine/threonine phosphatase activity
Child terms with annotated genes: calmodulin-dependent protein phosphatase activity (3)
Aspect: molecular function
Evidence codes: IEA electronic annotation

Genes annotated directly (2):
- PPP3CA (protein phosphatase 3, catalytic subunit, alpha isozyme): enables, IEA
- PPP3CB (protein phosphatase 3 catalytic subunit beta): enables, IEA

Further genes annotated to more specific terms (1):
- PPM1F (protein phosphatase, Mg2+/Mn2+ dependent 1F)
